Phenotype: Short phalanx of finger
Species: Homo sapiens
Database: Human Phenotype Ontology gene annotations
Description: Short (hypoplastic) phalanx of finger, affecting one or more phalanges.
Identifier: HP:0009803
Synonyms: Hypoplastic phalanges; Hypoplastic phalanges of hands; Hypoplastic/small phalanges of the hand; Phalangeal hypoplasia; Rudimentary phalanges; Short finger bones
Parent terms: is a Aplasia/Hypoplasia of the phalanges of the hand
Child terms with annotated genes: Short middle phalanx of finger (57); Short distal phalanx of finger (124); Short proximal phalanx of finger (7); Shortening of all phalanges of fingers (3)

Genes with this phenotype in their diseases (62):
- ADAMTS2 (ADAM metallopeptidase with thrombospondin type 1 motif 2): Ehlers-Danlos syndrome, dermatosparaxis type (OMIM:225410)
- ANAPC1 (anaphase promoting complex subunit 1): Rothmund-Thomson syndrome type 1 (ORPHA:221008, very rare)
- BGN (biglycan): X-linked spondyloepimetaphyseal dysplasia (OMIM:300106)
- BMPR1B (bone morphogenetic protein receptor type 1B): acromesomelic dysplasia 3 (OMIM:609441, 1/1)
- BUD13 (BUD13 spliceosome associated protein): achalasia-progeroid syndrome (OMIM:621123, 4/4)
- CHST3 (carbohydrate sulfotransferase 3): spondyloepiphyseal dysplasia with congenital joint dislocations (OMIM:143095)
- COL11A2 (collagen type XI alpha 2 chain): otospondylomegaepiphyseal dysplasia, autosomal recessive (OMIM:215150); Autosomal recessive otospondylomegaepiphyseal dysplasia (ORPHA:1427, occasional)
- COL2A1 (collagen type II alpha 1 chain): multiple epiphyseal dysplasia, Beighton type (OMIM:132450)
- COMP (cartilage oligomeric matrix protein): Pseudoachondroplasia (ORPHA:750, frequent); pseudoachondroplasia (OMIM:177170); multiple epiphyseal dysplasia type 1 (OMIM:132400)
- DDR2 (discoidin domain receptor tyrosine kinase 2): spondyloepimetaphyseal dysplasia-short limb-abnormal calcification syndrome (OMIM:271665, 8/20)
- DNA2 (DNA replication helicase/nuclease 2): Rothmund-Thomson syndrome type 4 (OMIM:620819, 4/7)
- DNMT3A (DNA methyltransferase 3 alpha): Heyn-Sproul-Jackson syndrome (OMIM:618724)
- DPYS (dihydropyrimidinase): dihydropyrimidinuria (OMIM:222748)
- DVL3 (dishevelled segment polarity protein 3): autosomal dominant Robinow syndrome 3 (OMIM:616894, 2/4)
- DYM (dymeclin): Smith-McCort dysplasia 1 (OMIM:607326)
- EIF4A3 (eukaryotic translation initiation factor 4A3): Richieri Costa-Pereira syndrome (OMIM:268305)
- EXTL3 (exostosin like glycosyltransferase 3): Skeletal dysplasia-T-cell immunodeficiency-developmental delay syndrome (ORPHA:508533, frequent)
- FBN1 (fibrillin 1): Acromicric dysplasia (OMIM:102370)
- FGFR1 (fibroblast growth factor receptor 1): osteoglophonic dysplasia (OMIM:166250)
- FLNA (filamin A): Frontometaphyseal dysplasia (ORPHA:1826, very frequent)
- GDF5 (growth differentiation factor 5): acromesomelic dysplasia 2A (OMIM:200700); fibular hypoplasia and complex brachydactyly (OMIM:228900, frequent)
- GPX4 (glutathione peroxidase 4): spondylometaphyseal dysplasia, Sedaghatian type (OMIM:250220)
- HDAC4 (histone deacetylase 4): 2q37 microdeletion syndrome (OMIM:600430)
- HHAT (hedgehog acyltransferase): chondrodysplasia-pseudohermaphroditism syndrome (OMIM:600092, 2/2); Chondrodysplasia-difference of sex development syndrome (ORPHA:1422, very frequent)
- HOXD13 (homeobox D13): brachydactyly-syndactyly syndrome (OMIM:610713)
- IDH1 (isocitrate dehydrogenase (NADP(+)) 1): Metaphyseal chondromatosis with D-2-hydroxyglutaric aciduria (ORPHA:99646, frequent)
- IFT140 (intraflagellar transport 140): short-rib thoracic dysplasia 9 with or without polydactyly (OMIM:266920, 1/1)
- IFT52 (intraflagellar transport 52): short-rib thoracic dysplasia 16 with or without polydactyly (OMIM:617102, 1/1)
- IL11RA (interleukin 11 receptor subunit alpha): craniosynostosis and dental anomalies (OMIM:614188, 1/3)
- INPPL1 (inositol polyphosphate phosphatase like 1): opsismodysplasia (OMIM:258480, 9/9)
- KAT6B (lysine acetyltransferase 6B): genitopatellar syndrome (OMIM:606170)
- KCNJ2 (potassium inwardly rectifying channel subfamily J member 2): Andersen-Tawil syndrome (OMIM:170390)
- KMT2A (lysine methyltransferase 2A): Wiedemann-Steiner syndrome (OMIM:605130)
- LBR (lamin B receptor): Greenberg dysplasia (OMIM:215140)
- LIFR (LIF receptor subunit alpha): Stüve-Wiedemann syndrome 1 (OMIM:601559)
- LONP1 (lon peptidase 1, mitochondrial): CODAS syndrome (OMIM:600373)
- MAP3K7 (mitogen-activated protein kinase kinase kinase 7): Frontometaphyseal dysplasia (ORPHA:1826, very frequent)
- MIA3 (MIA SH3 domain ER export factor 3): odontochondrodysplasia 2 with hearing loss and diabetes (OMIM:619269, 4/4)
- NHS (NHS actin remodeling regulator): Nance-Horan syndrome (OMIM:302350)
- NPR2 (natriuretic peptide receptor 2): acromesomelic dysplasia 1, Maroteaux type (OMIM:602875, 20/20)
- PCYT1A (phosphate cytidylyltransferase 1A, choline): Spondylometaphyseal dysplasia-cone-rod dystrophy syndrome (ORPHA:85167, very frequent)
- PDE3A (phosphodiesterase 3A): Brachydactyly-arterial hypertension syndrome (ORPHA:1276, very frequent); brachydactyly-arterial hypertension syndrome (OMIM:112410)
- PDE4D (phosphodiesterase 4D): PDE4D haploinsufficiency syndrome (ORPHA:439822, very frequent); acrodysostosis 2 with or without hormone resistance (OMIM:614613, 4/4)
- PIEZO2 (piezo type mechanosensitive ion channel component 2): Gordon syndrome (OMIM:114300)
- PORCN (porcupine O-acyltransferase): focal dermal hypoplasia (OMIM:305600)
- PRKAR1A (protein kinase cAMP-dependent type I regulatory subunit alpha): Acrodysostosis 1 with or without hormone resistance (OMIM:101800, 5/5)
- PRKG2 (protein kinase cGMP-dependent 2): acromesomelic dysplasia 4 (OMIM:619636, 2/2)
- PTH1R (parathyroid hormone 1 receptor): Eiken syndrome (ORPHA:79106, frequent)
- RAB33B (RAB33B, member RAS oncogene family): Smith-McCort dysplasia 2 (OMIM:615222, 1/1)
- RAB3GAP2 (RAB3 GTPase activating non-catalytic protein subunit 2): Martsolf syndrome 1 (OMIM:212720)
- RBM8A (RNA binding motif protein 8A): thrombocytopenia-absent radius syndrome (OMIM:274000, occasional)
- RECQL4 (RecQ like helicase 4): Rothmund-Thomson syndrome type 2 (ORPHA:221016, occasional)
- RIPK4 (receptor interacting serine/threonine kinase 4): Bartsocas-Papas syndrome 1 (OMIM:263650)
- SH3PXD2B (SH3 and PX domains 2B): Frank-Ter Haar syndrome (OMIM:249420)
- SLC26A2 (solute carrier family 26 member 2): Atelosteogenesis type II (ORPHA:56304, frequent)
- SLC39A13 (solute carrier family 39 member 13): Ehlers-Danlos syndrome, spondylodysplastic type, 3 (OMIM:612350)
- SMARCA2 (SWI/SNF related BAF chromatin remodeling complex subunit ATPase 2): intellectual disability-sparse hair-brachydactyly syndrome (OMIM:601358)
- SOX9 (SRY-box transcription factor 9): campomelic dysplasia (OMIM:114290, 1/5)
- TRIP11 (thyroid hormone receptor interactor 11): Odontochondrodysplasia 1 (OMIM:184260)
- TRPS1 (transcriptional repressor GATA binding 1): trichorhinophalangeal syndrome, type III (OMIM:190351)
- XYLT1 (xylosyltransferase 1): Desbuquois dysplasia 2 (OMIM:615777)
- ZMPSTE24 (zinc metallopeptidase STE24): mandibuloacral dysplasia with type B lipodystrophy (OMIM:608612)

Further genes annotated to more specific terms (145):
- MYCN (MYCN proto-oncogene, bHLH transcription factor)
- NOTCH1 (notch receptor 1)
- TFAP2B (transcription factor AP-2 beta)
- MIR17HG (miR-17-92a-1 cluster host gene)
- MTOR (mechanistic target of rapamycin kinase)
- FGFR2 (fibroblast growth factor receptor 2)
- CWC27 (CWC27 spliceosome associated cyclophilin)
- ZRSR2 (zinc finger CCCH-type, RNA binding motif and serine/arginine rich 2)
- STAMBP (STAM binding protein)
- FTSJ1 (FtsJ RNA 2'-O-methyltransferase 1)
- DVL1 (dishevelled segment polarity protein 1)
- WDR35 (WD repeat domain 35)
- EIF2AK3 (eukaryotic translation initiation factor 2 alpha kinase 3)
- TBX3 (T-box transcription factor 3)
- SOX11 (SRY-box transcription factor 11)
- EVC2 (EvC ciliary complex subunit 2)
- GJA5 (gap junction protein alpha 5)
- CLCN7 (Cl-/H+ antiporter 7)
- ASCC3 (activating signal cointegrator 1 complex subunit 3)
- ACTL6B (actin like 6B)
- ROR2 (ROR family WNT receptor 2)
- PRKACB (protein kinase cAMP-activated catalytic subunit beta)
- PIGO (phosphatidylinositol glycan anchor biosynthesis class O)
- TRPV4 (transient receptor potential cation channel subfamily V member 4)
- PIGF (phosphatidylinositol glycan anchor biosynthesis class F)
- PRKACA (protein kinase cAMP-activated catalytic subunit alpha)
- MAPK1 (mitogen-activated protein kinase 1)
- CHST11 (carbohydrate sulfotransferase 11)
- COG4 (component of oligomeric golgi complex 4)
- PHF6 (PHD finger protein 6)
- WNT5A (Wnt family member 5A)
- MED16 (mediator complex subunit 16)
- GPC4 (glypican 4)
- PTCH1 (patched 1)
- IFT57 (intraflagellar transport 57)
- KCNH1 (potassium voltage-gated channel subfamily H member 1)
- ERI1 (exoribonuclease 1)
- GeneID:105259599
- TBX5 (T-box transcription factor 5)
- PCNT (pericentrin)
- ATP6V1B2 (ATPase H+ transporting V1 subunit B2)
- SETBP1 (SET binding protein 1)
- GLI3 (GLI family zinc finger 3)
- ERF (ETS2 repressor factor)
- FLNB (filamin B)
- HNRNPR (heterogeneous nuclear ribonucleoprotein R)
- SMARCB1 (SWI/SNF related BAF chromatin remodeling complex subunit B1)
- SMARCE1 (SWI/SNF related BAF chromatin remodeling complex subunit E1)
- PIGL (phosphatidylinositol glycan anchor biosynthesis class L)
- EVC (EvC ciliary complex subunit 1)
- POLA1 (DNA polymerase alpha 1, catalytic subunit)
- GNB2 (G protein subunit beta 2)
- DLL4 (delta like canonical Notch ligand 4)
- PIK3CD (phosphatidylinositol-4,5-bisphosphate 3-kinase catalytic subunit delta)
- NFIX (nuclear factor I X)
- ALG6 (ALG6 alpha-1,3-glucosyltransferase)
- VKORC1 (vitamin K epoxide reductase complex subunit 1)
- PIGS (phosphatidylinositol glycan anchor biosynthesis class S)
- KDM6A (lysine demethylase 6A)
- BMP2 (bone morphogenetic protein 2)
- FGFR3 (fibroblast growth factor receptor 3)
- EOGT (EGF domain specific O-linked N-acetylglucosamine transferase)
- CRKL (CRK like proto-oncogene, adaptor protein)
- ARID2 (AT-rich interaction domain 2)
- RMP64 (ribonuclease MRP subunit p64)
- VPS35L (VPS35 endosomal protein sorting factor like)
- IFT122 (intraflagellar transport 122)
- NOTCH2 (notch receptor 2)
- VAC14 (VAC14 component of PIKFYVE complex)
- KCNN3 (potassium calcium-activated channel subfamily N member 3)
- NXN (nucleoredoxin)
- PRMT7 (protein arginine methyltransferase 7)
- INTU (inturned planar cell polarity protein)
- PIGW (phosphatidylinositol glycan anchor biosynthesis class W)
- GJA8 (gap junction protein alpha 8)
- BMP4 (bone morphogenetic protein 4)
- RUNX2 (RUNX family transcription factor 2)
- PIGN (phosphatidylinositol glycan anchor biosynthesis class N)
- FN1 (fibronectin 1)
- BRF1 (BRF1 general transcription factor IIIB subunit)
- TBC1D24 (TBC1 domain family member 24)
- IHH (Indian hedgehog signaling molecule)
- GNAS (GNAS complex locus)
- CBFB (core-binding factor subunit beta)
- ACP5 (acid phosphatase 5, tartrate resistant)
- MCTP2 (multiple C2 and transmembrane domain containing 2)
- PIGB (phosphatidylinositol glycan anchor biosynthesis class B)
- LMNA (lamin A/C)
- POR (cytochrome p450 oxidoreductase)
- NOG (noggin)
- SLC25A24 (solute carrier family 25 member 24)
- PGAP3 (post-GPI attachment to proteins phospholipase 3)
- ARHGAP31 (Rho GTPase activating protein 31)
- IGF2 (insulin like growth factor 2)
- GLI1 (GLI family zinc finger 1)
- PGAP2 (post-GPI attachment to proteins 2)
- PIGV (phosphatidylinositol glycan anchor biosynthesis class V)
- JAG1 (jagged canonical Notch ligand 1)
- CDH11 (cadherin 11)
- BCR (BCR activator of RhoGEF and GTPase)
- PIGY (phosphatidylinositol glycan anchor biosynthesis class Y)
- PUM1 (pumilio RNA binding family member 1)
- HOXA13 (homeobox A13)
- ABCC9 (ATP binding cassette subfamily C member 9)
- ARID1A (AT-rich interaction domain 1A)
- KMT2D (lysine methyltransferase 2D)
- KNSTRN (kinetochore localized astrin (SPAG5) binding protein)
- MGP (matrix Gla protein)
- PUF60 (poly(U) binding splicing factor 60)
- PTBP1 (polypyrimidine tract binding protein 1)
- CRIPT (CXXC repeat containing interactor of PDZ3 domain)
- POC1A (POC1 centriolar protein A)
- GGCX (gamma-glutamyl carboxylase)
- WDR19 (WD repeat domain 19)
- KCNJ8 (potassium inwardly rectifying channel subfamily J member 8)
- RAI1 (retinoic acid induced 1)
- SRCAP (Snf2 related CREBBP activator protein)
- FIG4 (FIG4 phosphoinositide 5-phosphatase)
- RPS6KA3 (ribosomal protein S6 kinase A3)
- GNPNAT1 (glucosamine-phosphate N-acetyltransferase 1)
- SALL4 (spalt like transcription factor 4)
- EDA (ectodysplasin A)
- KIF15 (kinesin family member 15)
- DYNC2LI1 (dynein cytoplasmic 2 light intermediate chain 1)
- TWIST1 (twist family bHLH transcription factor 1)
- EDA2R (ectodysplasin A2 receptor)
- RBBP8 (RB binding protein 8, endonuclease)
- GJA1 (gap junction protein alpha 1)
- RBPJ (recombination signal binding protein for immunoglobulin kappa J region)
- GPC3 (glypican 3)
- PTHLH (parathyroid hormone like hormone)
- ARID1B (AT-rich interaction domain 1B)
- ARSL (arylsulfatase L)
- MECOM (MDS1 and EVI1 complex locus)
- COL10A1 (collagen type X alpha 1 chain)
- ZBTB20 (zinc finger and BTB domain containing 20)
- NIN (ninein)
- GMNN (geminin DNA replication inhibitor)
- KDM5C (lysine demethylase 5C)
- TOP2B (DNA topoisomerase II beta)
- MBD5 (methyl-CpG binding domain protein 5)
- CCDC22 (CCC complex scaffolding subunit CCDC22)
- PDGFRB (platelet derived growth factor receptor beta)
- DOCK6 (dedicator of cytokinesis 6)
- IFT43 (intraflagellar transport 43)
